Organism: Mus musculus
Source: Gene Ontology annotations
Aspect: molecular function
Evidence codes: ISO sequence orthology; ISS sequence or structural similarity

Genes annotated directly (2):
- Uchl3 (ubiquitin carboxyl-terminal esterase L3 (ubiquitin thiolesterase)): enables, ISS; ISO
- Uchl4 (ubiquitin carboxyl-terminal esterase L4): enables, ISO

GO term: cysteine-type deNEDDylase activity
An thiol-dependent isopeptidase activity that cleaves NEDD8 from a target protein to which it is conjugated.
Identifier: GO:0140757
Parent terms: is a cysteine-type peptidase activity; is a deNEDDylase activity
